# diphthine-ammonia ligase activity

Organism: Sus scrofa
Source: Gene Ontology annotations
Aspect: molecular function
Evidence codes: IBA biological aspect of ancestor; IEA electronic annotation

Catalysis of the reaction: ATP + diphthine + NH4 = ADP + diphthamide + H+ + phosphate.

Genes annotated directly (1):
- DPH6 (diphthamine biosynthesis 6): enables, IEA; IBA

Identifier: GO:0017178
Parent terms: is a acid-ammonia (or amide) ligase activity
